Organism: Xenopus laevis
Source: Alliance of Genome Resources disease annotations
Evidence codes: IEA electronic annotation

Associated genes (110):
- il1b.L (interleukin 1 beta L homeolog): implicated via orthology, IEA based on IL1B (Hsa)
- xrcc3.L (X-ray repair complementing defective repair in Chinese hamster cells 3 L homeolog): implicated via orthology, IEA based on XRCC3 (Hsa)
- notch2.L (notch 2 L homeolog): marker via orthology, IEA based on NOTCH2 (Hsa)
- lig4.L (ligase IV, DNA, ATP-dependent L homeolog): implicated via orthology, IEA based on LIG4 (Hsa)
- il10.L (interleukin 10 L homeolog): implicated via orthology, IEA based on IL10 (Hsa) | marker via orthology, IEA based on IL10 (Hsa)
- nqo1.L (NAD(P)H dehydrogenase, quinone 1 L homeolog): implicated via orthology, IEA based on NQO1 (Hsa)
- cbl.L (Cbl proto-oncogene, E3 ubiquitin protein ligase L homeolog): marker via orthology, IEA based on CBL (Hsa)
- fgg.S (fibrinogen gamma chain S homeolog): implicated via orthology, IEA based on FGG (Hsa)
- xrcc4.L (X-ray repair complementing defective repair in Chinese hamster cells 4 L homeolog): implicated via orthology, IEA based on XRCC4 (Hsa)
- sparc.S (secreted protein, acidic, cysteine-rich (osteonectin) S homeolog): implicated via orthology, IEA based on SPARC (Hsa)
- met.S (MET proto-oncogene, receptor tyrosine kinase S homeolog): implicated via orthology, IEA based on MET (Hsa)
- krasl.S (KRAS proto-oncogene, GTPase like S homeolog): implicated via orthology, IEA based on KRAS (Hsa)
- nfkbia.L (NFKB inhibitor alpha L homeolog): implicated via orthology, IEA based on NFKBIA (Hsa)
- dsg2.L (desmoglein 2 L homeolog): marker via orthology, IEA based on DSG2 (Hsa)
- abcg2.S (ATP binding cassette subfamily G member 2 (Junior blood group) S homeolog): implicated via orthology, IEA based on ABCG2 (Hsa)
- tert.L (telomerase reverse transcriptase L homeolog): marker via orthology, IEA based on TERT (Hsa)
- ccnd2.L (cyclin D2 L homeolog): marker via orthology, IEA based on CCND2 (Hsa)
- cd40.S (CD40 molecule, TNF receptor superfamily member 5 S homeolog): implicated via orthology, IEA based on CD40 (Hsa)
- ercc2.L (excision repair cross-complementation group 2 L homeolog): implicated via orthology, IEA based on ERCC2 (Hsa)
- ccn1.S (cellular communication network factor 1 S homeolog): marker via orthology, IEA based on CCN1 (Hsa)
- cd86.S (T-lymphocyte activation antigen CD86 S homeolog): marker via orthology, IEA based on CD86 (Hsa)
- irf8.L (interferon regulatory factor 8 L homeolog): implicated via orthology, IEA based on IRF8 (Hsa)
- notch2.S (notch 2 S homeolog): marker via orthology, IEA based on NOTCH2 (Hsa)
- nfkbia.S (NFKB inhibitor alpha S homeolog): implicated via orthology, IEA based on NFKBIA (Hsa)
- myc.L (MYC proto-oncogene, bHLH transcription factor L homeolog): implicated via orthology, IEA based on MYC (Hsa)
- tgfb1.S (transforming growth factor beta 1 S homeolog): marker via orthology, IEA based on TGFB1 (Hsa) | implicated via orthology, IEA based on TGFB1 (Hsa)
- ccnd1.L (cyclin D1 L homeolog): implicated via orthology, IEA based on CCND1 (Hsa) | marker via orthology, IEA based on CCND1 (Hsa)
- cyp2d6.S (ytochrome P450 family 2 subfamily D member 6 S homeolog): implicated via orthology, IEA based on CYP2D6 (Hsa)
- fto.L (FTO alpha-ketoglutarate dependent dioxygenase L homeolog): marker via orthology, IEA based on FTO (Hsa)
- alb.L (albumin L homeolog): marker via orthology, IEA based on ALB (Hsa)
- met.L (MET proto-oncogene, receptor tyrosine kinase L homeolog): implicated via orthology, IEA based on MET (Hsa)
- il4r.S (interleukin 4 receptor S homeolog): implicated via orthology, IEA based on IL4R (Hsa)
- gpx1.S (glutathione peroxidase 1 S homeolog): implicated via orthology, IEA based on GPX1 (Hsa)
- alb.S (albumin S homeolog): marker via orthology, IEA based on ALB (Hsa)
- eng.S (endoglin S homeolog): marker via orthology, IEA based on ENG (Hsa)
- cd40.L (CD40 molecule, TNF receptor superfamily member 5 L homeolog): implicated via orthology, IEA based on CD40 (Hsa)
- ccnd1.S (cyclin D1 S homeolog): marker via orthology, IEA based on CCND1 (Hsa) | implicated via orthology, IEA based on CCND1 (Hsa)
- apoe.L (apolipoprotein E L homeolog): implicated via orthology, IEA based on APOE (Hsa)
- nras.L (neuroblastoma RAS viral (v-ras) oncogene homolog L homeolog): implicated via orthology, IEA based on NRAS (Hsa)
- gstt1.L (glutathione S-transferase theta 1 L homeolog): implicated via orthology, IEA based on GSTT1 (Hsa)
- eng.L (endoglin L homeolog): marker via orthology, IEA based on ENG (Hsa)
- sod2.S (superoxide dismutase 2 S homeolog): implicated via orthology, IEA based on SOD2 (Hsa)
- cd40lg.L (CD40 ligand (TNF superfamily, member 5, hyper-IgM syndrome) L homeolog): implicated via orthology, IEA based on CD40LG (Hsa) | marker via orthology, IEA based on CD40LG (Hsa)
- cbl.S (Cbl proto-oncogene, E3 ubiquitin protein ligase S homeolog): marker via orthology, IEA based on CBL (Hsa)
- tnf.L (tumor necrosis factor L homeolog): implicated via orthology, IEA based on TNF (Hsa)
- vegfa.L (vascular endothelial growth factor A L homeolog): implicated via orthology, IEA based on VEGFA (Hsa)
- mthfr.L (methylenetetrahydrofolate reductase (NAD(P)H) L homeolog): implicated via orthology, IEA based on MTHFR (Hsa)
- bcl2l10.S (BCL2 like 10 S homeolog): implicated via orthology, IEA based on BCL2L10 (Hsa)
- apoe.S (apolipoprotein E S homeolog): implicated via orthology, IEA based on APOE (Hsa)
- igf2r.L (insulin like growth factor 2 receptor L homeolog): marker via orthology, IEA based on IGF2R (Hsa)
- robo1.S (roundabout guidance receptor 1 S homeolog): implicated via orthology, IEA based on ROBO1 (Hsa)
- mthfr.S (methylenetetrahydrofolate reductase (NAD(P)H) S homeolog): implicated via orthology, IEA based on MTHFR (Hsa)
- faslg.L (Fas ligand L homeolog): marker via orthology, IEA based on FASLG (Hsa)
- abcg2.L (ATP binding cassette subfamily G member 2 (Junior blood group) L homeolog): implicated via orthology, IEA based on ABCG2 (Hsa)
- gpx3.L (glutathione peroxidase 3 L homeolog): implicated via orthology, IEA based on GPX3 (Hsa)
- myc.S (MYC proto-oncogene, bHLH transcription factor S homeolog): implicated via orthology, IEA based on MYC (Hsa)
- bcl2l10.L (BCL2 like 10 L homeolog): implicated via orthology, IEA based on BCL2L10 (Hsa)
- cd40lg.S (CD40 ligand (TNF superfamily, member 5, hyper-IgM syndrome) S homeolog): implicated via orthology, IEA based on CD40LG (Hsa) | marker via orthology, IEA based on CD40LG (Hsa)
- il10.S (interleukin 10 S homeolog): marker via orthology, IEA based on IL10 (Hsa) | implicated via orthology, IEA based on IL10 (Hsa)
- hk1.L (hexokinase 1 L homeolog): implicated via orthology, IEA based on HK1 (Hsa)
- tgfb1.L (transforming growth factor beta 1 L homeolog): implicated via orthology, IEA based on TGFB1 (Hsa) | marker via orthology, IEA based on TGFB1 (Hsa)
- cyp1a1.L (cytochrome P450 family 1 subfamily A member 1 L homeolog): implicated via orthology, IEA based on CYP1A1 (Hsa)
- ephx1.L (epoxide hydrolase 1, microsomal (xenobiotic) L homeolog): implicated via orthology, IEA based on EPHX1 (Hsa)
- tnf.S (tumor necrosis factor S homeolog): implicated via orthology, IEA based on TNF (Hsa)
- tyms.L (thymidylate synthetase L homeolog): implicated via orthology, IEA based on TYMS (Hsa)
- xrcc5.L (X-ray repair complementing defective repair in Chinese hamster cells 5 L homeolog): implicated via orthology, IEA based on XRCC5 (Hsa)
- irf4.L (interferon regulatory factor 4 L homeolog): implicated via orthology, IEA based on IRF4 (Hsa) | marker via orthology, IEA based on IRF4 (Hsa)
- nono.L (non-POU domain containing, octamer binding L homeolog): marker via orthology, IEA based on NONO (Hsa)
- il1b.S (interleukin 1 beta S homeolog): implicated via orthology, IEA based on IL1B (Hsa)
- krasl.L (KRAS proto-oncogene, GTPase like L homeolog): implicated via orthology, IEA based on KRAS (Hsa)
- cd86.L (T-lymphocyte activation antigen CD86 L homeolog): marker via orthology, IEA based on CD86 (Hsa)
- rbp1.L (retinol binding protein 1 L homeolog): implicated via orthology, IEA based on RBP1 (Hsa)
- ccn1.L (cellular communication network factor 1 L homeolog): marker via orthology, IEA based on CCN1 (Hsa)
- sod2.L (superoxide dismutase 2 L homeolog): implicated via orthology, IEA based on SOD2 (Hsa)
- gpx1.L (glutathione peroxidase 1 L homeolog): implicated via orthology, IEA based on GPX1 (Hsa)
- cbx7.L (chromobox 7 L homeolog): implicated via orthology, IEA based on CBX7 (Hsa)
- gstm1.S (glutathione S-transferase mu 1 S homeolog): implicated via orthology, IEA based on GSTM1 (Hsa)
- ccnd2.S (cyclin D2 S homeolog): marker via orthology, IEA based on CCND2 (Hsa)
- cbx7.S (chromobox 7 S homeolog): implicated via orthology, IEA based on CBX7 (Hsa)
- gstp1.L (glutathione S-transferase pi 1 L homeolog): marker via orthology, IEA based on GSTP1 (Hsa) | implicated via orthology, IEA based on GSTP1 (Hsa)
- cyp1a1.S (cytochrome P450 family 1 subfamily A member 1 S homeolog): implicated via orthology, IEA based on CYP1A1 (Hsa)
- faslg.S (Fas ligand S homeolog): marker via orthology, IEA based on FASLG (Hsa)
- hk1.S (hexokinase 1 S homeolog): implicated via orthology, IEA based on HK1 (Hsa)
- ctla4.L (cytotoxic T-lymphocyte associated protein 4 L homeolog): implicated via orthology, IEA based on CTLA4 (Hsa)
- ranbp2.S (RAN binding protein 2 S homeolog): marker via orthology, IEA based on RANBP2 (Hsa)
- irf4.S (interferon regulatory factor 4 S homeolog): marker via orthology, IEA based on IRF4 (Hsa) | implicated via orthology, IEA based on IRF4 (Hsa)
- mtr.L (5-methyltetrahydrofolate-homocysteine methyltransferase L homeolog): implicated via orthology, IEA based on MTR (Hsa)
- ranbp2.L (RAN binding protein 2 L homeolog): marker via orthology, IEA based on RANBP2 (Hsa)
- robo1.L (roundabout guidance receptor 1 L homeolog): implicated via orthology, IEA based on ROBO1 (Hsa)
- tp53.S (tumor protein p53 S homeolog): implicated via orthology, IEA based on TP53 (Hsa)
- vegfa.S (vascular endothelial growth factor A S homeolog): implicated via orthology, IEA based on VEGFA (Hsa)
- sparc.L (secreted protein, acidic, cysteine-rich (osteonectin) L homeolog): implicated via orthology, IEA based on SPARC (Hsa)
- dsg2.S (desmoglein 2 S homeolog): marker via orthology, IEA based on DSG2 (Hsa)
- nox1.L (NADPH oxidase 1 L homeolog): marker via orthology, IEA based on NOX1 (Hsa)
- tp53.L (tumor protein p53 L homeolog): implicated via orthology, IEA based on TP53 (Hsa)
- ctla4.S (cytotoxic T-lymphocyte associated protein 4 S homeolog): implicated via orthology, IEA based on CTLA4 (Hsa)
- irf8.S (interferon regulatory factor 8 S homeolog): implicated via orthology, IEA based on IRF8 (Hsa)
- fgg.L (fibrinogen gamma chain L homeolog): implicated via orthology, IEA based on FGG (Hsa)
- b2m.L (beta-2-microglobulin L homeolog): marker via orthology, IEA based on B2M (Hsa)
- xpo5.S (exportin 5 S homeolog): implicated via orthology, IEA based on XPO5 (Hsa)
- il4r.L (interleukin 4 receptor L homeolog): implicated via orthology, IEA based on IL4R (Hsa)
- xdh.L (xanthine dehydrogenase L homeolog): marker via orthology, IEA based on XDH (Hsa)
- mtrr.L (5-methyltetrahydrofolate-homocysteine methyltransferase reductase L homeolog): implicated via orthology, IEA based on MTRR (Hsa)
- b2m.S (beta-2-microglobulin S homeolog): marker via orthology, IEA based on B2M (Hsa)
- ace.L (angiotensin I converting enzyme L homeolog): implicated via orthology, IEA based on ACE (Hsa)
- ephx1.S (epoxide hydrolase 1, microsomal (xenobiotic) S homeolog): implicated via orthology, IEA based on EPHX1 (Hsa)
- xdh.S (xanthine dehydrogenase S homeolog): marker via orthology, IEA based on XDH (Hsa)
- rbp1.S (retinol binding protein 1 S homeolog): implicated via orthology, IEA based on RBP1 (Hsa)
- ercc1.L (excision repair cross-complementation group 1 L homeolog): implicated via orthology, IEA based on ERCC1 (Hsa)
- gpx3.S (glutathione peroxidase 3 S homeolog): implicated via orthology, IEA based on GPX3 (Hsa)

Disease: multiple myeloma
A myeloid neoplasm that is located in the plasma cells in bone marrow.
Identifier: DOID:9538
Synonyms: Kahler disease; multiple myelomas; myeloma; myelomatosis; plasma cell myeloma; plasma cell myelomas
Parent terms: is a lymphoproliferative syndrome; is a myeloid neoplasm; is a vascular hemostatic disease; is a plasma cell neoplasm; is a Paraproteinemias
Child terms with annotated genes: plasma cell leukemia (3)
